Organism: Homo sapiens
Source: Comparative Toxicogenomics Database

Marker or mechanism genes (5):
- IL6 (interleukin 6): PMID 16284884
- CCL5 (C-C motif chemokine ligand 5): PMID 16284884
- NFKB1 (nuclear factor kappa B subunit 1): PMID 16284884
- SLC26A1 (solute carrier family 26 member 1): PMID 20160351
- CCL2 (C-C motif chemokine ligand 2): PMID 16284884

Disease: Hyperoxaluria
Identifier: MESH:D006959
